inositol phosphate catabolic process
Saccharomyces cerevisiae S288C, Gene Ontology annotations

The chemical reactions and pathways resulting in the breakdown of an inositol phosphate, 1,2,3,4,5,6-cyclohexanehexol, with one or more phosphate groups attached.

Identifier: GO:0071545
Synonyms: inositol phosphate breakdown; inositol phosphate catabolism; inositol phosphate degradation
Parent terms: is a inositol phosphate metabolic process; is a polyol catabolic process; is a organophosphate catabolic process
Child terms with annotated genes: diphosphoinositol polyphosphate catabolic process (1)
Aspect: biological process
Evidence codes: IDA direct assay; IEA electronic annotation; IGI genetic interaction; IMP mutant phenotype

Genes annotated directly (2):
- INM1 (inositol monophosphate 1-phosphatase INM1): involved in, IDA PMID:10844654; IGI with INM2 PMID:12593845; IEA
- INM2 (inositol monophosphate 1-phosphatase INM2): involved in, IDA PMID:10096091; IGI with INM1 PMID:12593845; IMP PMID:12593845; IEA

Further genes annotated to more specific terms (1):
DDP1
